GO term: tricarboxylic acid metabolic process
Species: Macaca mulatta
Database: Gene Ontology annotations
Description: The chemical reactions and pathways involving dicarboxylic acids, any organic acid containing three carboxyl (COOH) groups or anions (COO-).
Identifier: GO:0072350
Synonyms: tricarboxylic acid metabolism
Parent terms: is a carboxylic acid metabolic process
Child terms with annotated genes: citrate metabolic process (3); isocitrate metabolic process (5)
Aspect: biological process
Evidence codes: IEA electronic annotation

Genes annotated directly: involved in, IEA (4):
ACO1, GLUD1, PCK1, SIRT4

Further genes annotated to more specific terms (7):
- ACLY (ATP citrate lyase)
- CS (citrate synthase)
- IDH1 (isocitrate dehydrogenase (NADP(+)) 1)
- IDH2 (isocitrate dehydrogenase (NADP(+)) 2)
- IDH3A (isocitrate dehydrogenase (NAD(+)) 3 catalytic subunit alpha)
- IDH3B (isocitrate dehydrogenase (NAD(+)) 3 non-catalytic subunit beta)
- IDH3G (isocitrate dehydrogenase (NAD(+)) 3 non-catalytic subunit gamma)
